# TRAPPIII protein complex (GO:1990072)

Organism: Homo sapiens
Source: miEAA, GO Annotations indirect mature

microRNAs (191):
hsa-let-7b-5p, hsa-miR-1-3p, hsa-miR-106a-5p, hsa-miR-106b-5p, hsa-miR-10a-5p, hsa-miR-10b-3p, hsa-miR-1200, hsa-miR-1206, hsa-miR-1224-5p, hsa-miR-1227-3p, hsa-miR-1252-5p, hsa-miR-125b-2-3p, hsa-miR-1273h-5p, hsa-miR-1285-3p, hsa-miR-1288-5p, hsa-miR-1323, hsa-miR-138-2-3p, hsa-miR-141-3p, hsa-miR-142-5p, hsa-miR-149-3p, hsa-miR-153-5p, hsa-miR-15b-5p, hsa-miR-17-5p, hsa-miR-1827, hsa-miR-18a-5p,
hsa-miR-1910-3p, hsa-miR-1914-5p, hsa-miR-192-5p, hsa-miR-196a-3p, hsa-miR-197-3p, hsa-miR-200a-3p, hsa-miR-20a-5p, hsa-miR-20b-5p, hsa-miR-21-5p, hsa-miR-217-5p, hsa-miR-218-5p, hsa-miR-221-5p, hsa-miR-25-3p, hsa-miR-25-5p, hsa-miR-26b-5p, hsa-miR-27b-3p, hsa-miR-30b-3p, hsa-miR-30c-1-3p, hsa-miR-30c-2-3p, hsa-miR-3120-5p, hsa-miR-3122, hsa-miR-3126-5p, hsa-miR-3128, hsa-miR-3148, hsa-miR-3153,
hsa-miR-3183, hsa-miR-3187-5p, hsa-miR-3192-5p, hsa-miR-340-5p, hsa-miR-342-3p, hsa-miR-3609, hsa-miR-3612, hsa-miR-3672, hsa-miR-3689a-3p, hsa-miR-3689b-3p, hsa-miR-3689c, hsa-miR-3692-3p, hsa-miR-377-5p, hsa-miR-378a-5p, hsa-miR-383-3p, hsa-miR-3913-5p, hsa-miR-3929, hsa-miR-3977, hsa-miR-4252, hsa-miR-4279, hsa-miR-432-5p, hsa-miR-4324, hsa-miR-4433a-3p, hsa-miR-4443, hsa-miR-4457,
hsa-miR-4478, hsa-miR-4482-3p, hsa-miR-450a-1-3p, hsa-miR-4510, hsa-miR-4514, hsa-miR-4533, hsa-miR-455-3p, hsa-miR-4649-3p, hsa-miR-4659a-3p, hsa-miR-4659b-3p, hsa-miR-4668-5p, hsa-miR-4691-3p, hsa-miR-4692, hsa-miR-4693-5p, hsa-miR-4698, hsa-miR-4722-5p, hsa-miR-4723-3p, hsa-miR-4728-5p, hsa-miR-4762-5p, hsa-miR-4768-3p, hsa-miR-4793-3p, hsa-miR-4796-3p, hsa-miR-4797-5p, hsa-miR-485-5p, hsa-miR-5003-5p,
hsa-miR-508-5p, hsa-miR-513b-5p, hsa-miR-5189-5p, hsa-miR-519d-3p, hsa-miR-526b-3p, hsa-miR-532-5p, hsa-miR-542-3p, hsa-miR-544b, hsa-miR-548ah-5p, hsa-miR-548o-3p, hsa-miR-5584-5p, hsa-miR-5586-3p, hsa-miR-5590-3p, hsa-miR-5696, hsa-miR-579-3p, hsa-miR-596, hsa-miR-603, hsa-miR-607, hsa-miR-6078, hsa-miR-6086, hsa-miR-6089, hsa-miR-612, hsa-miR-6127, hsa-miR-6129, hsa-miR-6130,
hsa-miR-6133, hsa-miR-6134, hsa-miR-6499-3p, hsa-miR-650, hsa-miR-6507-5p, hsa-miR-651-3p, hsa-miR-6511a-5p, hsa-miR-6512-3p, hsa-miR-6513-5p, hsa-miR-6515-5p, hsa-miR-6516-5p, hsa-miR-658, hsa-miR-661, hsa-miR-664b-3p, hsa-miR-665, hsa-miR-6720-5p, hsa-miR-6733-5p, hsa-miR-6739-5p, hsa-miR-6769a-5p, hsa-miR-6769b-3p, hsa-miR-6769b-5p, hsa-miR-6779-5p, hsa-miR-6780a-5p, hsa-miR-6785-5p, hsa-miR-6788-5p,
hsa-miR-6799-5p, hsa-miR-6807-5p, hsa-miR-6808-5p, hsa-miR-6834-5p, hsa-miR-6840-3p, hsa-miR-6844, hsa-miR-6847-3p, hsa-miR-6849-3p, hsa-miR-6853-3p, hsa-miR-6860, hsa-miR-6864-3p, hsa-miR-6875-3p, hsa-miR-6875-5p, hsa-miR-6883-5p, hsa-miR-6884-3p, hsa-miR-6884-5p, hsa-miR-6889-3p, hsa-miR-6893-5p, hsa-miR-7106-5p, hsa-miR-7111-3p, hsa-miR-7159-3p, hsa-miR-7160-5p, hsa-miR-7162-3p, hsa-miR-744-5p, hsa-miR-759,
hsa-miR-766-3p, hsa-miR-769-5p, hsa-miR-7703, hsa-miR-7854-3p, hsa-miR-7977, hsa-miR-8063, hsa-miR-8073, hsa-miR-8485, hsa-miR-873-3p, hsa-miR-877-3p, hsa-miR-887-5p, hsa-miR-890, hsa-miR-92a-3p, hsa-miR-93-5p, hsa-miR-939-3p, hsa-miR-940
